# SJ000117451

Organism: Homo sapiens
Source: DGIdb

Targets (4):
- BAZ2B (bromodomain adjacent to zinc finger domain 2B): DTC
- TP53 (tumor protein p53): DTC
- KDM4A (lysine demethylase 4A): DTC
- KCNH2 (potassium voltage-gated channel subfamily H member 2): DTC
